Organism: Mus musculus
Source: Gene Ontology annotations
Aspect: molecular function
Evidence codes: IEA electronic annotation

Genes annotated directly (1):
- Aldh5a1: enables, IEA

Further genes annotated to more specific terms (2):
- Aldh2
- Suclg2 (succinate-Coenzyme A ligase, GDP-forming, beta subunit)

GO term: succinate-semialdehyde dehydrogenase [NAD(P)+] activity
Catalysis of the reaction: succinate semialdehyde + NAD(P)+ + H2O = succinate + NAD(P)H + H+.
Identifier: GO:0009013
Parent terms: is a oxidoreductase activity, acting on the aldehyde or oxo group of donors, NAD or NADP as acceptor
Child terms with annotated genes: succinate-semialdehyde dehydrogenase (NAD+) activity (3)
